post-embryonic development
Danio rerio, Gene Ontology annotations

The process whose specific outcome is the progression of the organism over time, from the completion of embryonic development to the mature structure. See embryonic development.

Identifier: GO:0009791
Parent terms: is a multicellular organismal process; part of multicellular organism development
Child terms with annotated genes: larval development (1); post-embryonic animal morphogenesis (1); post-embryonic hemopoiesis (1)
Aspect: biological process
Evidence codes: IBA biological aspect of ancestor; IEA electronic annotation; ISS sequence or structural similarity

Genes annotated directly (4):
- grcc10 (gene rich cluster, C10 gene): involved in, IBA
- sall1b (spalt-like transcription factor 1b): involved in, IEA
- sall3b (spalt-like transcription factor 3b): involved in, IEA
- lhx1a (LIM homeobox 1a): involved in, ISS

Further genes annotated to more specific terms (3):
sema3d, shha, trim33
